Dibenziodolium CTD 00000351
Homo sapiens, Enrichr library DSigDB

Set type: genes related to a drug: targets, kinase assay hits, perturbation signatures and literature links
Resource: http://tanlab.ucdenver.edu/DSigDB/DSigDBv1.0/

Genes (63):
MAPK1, PTGS2, PRKCE, THPO, MMP1, CDKN1A, RPS6KB1, INS, MAPK3, CASP1, IL6, MMP13, PRKCD, ALB, STAT3, CYP2C19, SCARB1, TDP1, FOXO1, BSG, IL1B, TNF, HMOX1, EP300, MAPK14,
TNFRSF10B, CCL2, CD40LG, CXCL8, ZNF143, CYP2D6, NFKB1, CYBB, VEGFA, STK33, MITF, MMP9, NOX1, VCAM1, MAPK9, F3, LEP, NCF1, ATAD5, MAPT, RELA, CASP3, TRPC6, S100B, CYP3A4,
CYP2C9, MAPK8, FN1, SOD2, ITGAM, CYP1A2, ICAM1, HIF1A, IGF1, POR, IL18, ADIPOQ, MTOR
